Compound: phenylephrine
Species: Homo sapiens
Database: DrugCentral

Targets (6):
- ADRA1A (adrenoceptor alpha 1A): agonist; mechanism of action; pKi 5.3; gpcr
- ADRA1B (adrenoceptor alpha 1B): agonist; mechanism of action; pKi 6.9; gpcr
- ADRA1D (adrenoceptor alpha 1D): agonist; mechanism of action; pIC50 5.9; gpcr
- ADRA2A (adrenoceptor alpha 2A): pKi 6.41; gpcr
- ADRA2B (adrenoceptor alpha 2B): pKi 6.41; gpcr
- ADRA2C (adrenoceptor alpha 2C): pKi 6.41; gpcr
